# regulation of acrosome reaction

Organism: Bos taurus
Source: Gene Ontology annotations
Aspect: biological process
Evidence codes: IEA electronic annotation

Any process that modulates the frequency, rate or extent of the acrosome reaction.

Genes annotated directly (1):
- HVCN1 (hydrogen voltage gated channel 1): involved in, IEA

Further genes annotated to more specific terms (5):
- CCDC87 (coiled-coil domain containing 87)
- GLRA1 (glycine receptor alpha 1)
- IQCF1 (IQ motif containing F1)
- PRSS37 (serine protease 37)
- ZP3 (zona pellucida glycoprotein 3)

Identifier: GO:0060046
Parent terms: is a regulation of reproductive process
Regulates: regulates acrosome reaction
Child terms with annotated genes: positive regulation of acrosome reaction (5)
